Organism: Homo sapiens
Source: Harmonizome dataset DepMap CRISPR Gene Dependency
Set type: cell line
Association: gene-cell line associations by sensitivity of cell line to gene knockdown
Measurement: relative cell proliferation

Genes (350):
PCBD1 WFDC11 VSIG8 FCRL1 AXIN2 HDAC4 AGR2 HYCC2 LGSN ZNF224 HSPB6 MPZL2 NDUFS4 IFI16 FERMT1 CRTC2 HNF1A RABGAP1L HDAC1 OR51G2 BICRAL MAP2K5 ZNF436 ZFYVE16 SEBOX
ARID1B SGIP1 CWF19L1 CRIPT OR1A2 WRN OR4K15 ITGAM FOXA1 PGLYRP4 CDK13 MMACHC CRYZ ROCK2 FIRRM MAGOHB CFAP126 RPL22L1 MAPK7 UBE2K GML TMEM59L ZNF138 ZNF441 WASL
PCMTD2 IL27 NOD1 ANKRD17 USP33 TCF7L2 LYG1 C14orf119 HNF4A BOD1L1 CDKL3 OR1Q1 STK16 SLAMF8 SLC5A5 CNTRL MEF2D ENTHD1 C11orf86 UPF3B RTN3 BTG1 RFXANK SLC39A14 ANKRD23
MPPE1 INVS INO80E ARID4B PIK3CB CIB4 C8orf33 ERV3-1 CACYBP FOSL2 ZBTB37 POLQ TM9SF4 ERP44 PRRC2C NCOA6 SRRD SNTA1 XPO6 MPV17L2 FIBIN CCDC66 S100A12 SACK1D TTC5
OR10R2 KMT2E HDHD5 ZNF654 ZNF285 OR7G1 FRG2C STEEP1 TRMT1 PCNP RBM18 MT1F RNASET2 OR10T2 RIOX2 NFAT5 PM20D1 SCGB3A2 MZF1 ARHGEF11 FRS2 CHRNA7 C5orf22 MYO19 OR4D1
NSRP1 PRAME UCK2 NOS1AP COA4 PROKR2 OSBPL9 RIT1 OR10H1 LATS2 CEP97 OR6K3 HAPLN1 SLC44A2 OR5A1 FGFR4 CCDC180 MIEF1 SP1 CCL17 SQOR SYT11 PIAS3 MPZL1 ZNF22
OR4S1 PRKAG1 S100A16 FSCB RALY TMEM50B POU5F2 UVRAG MCCD1 UBE3A VAX2 REM1 DHX35 CPM PEAR1 HOXC5 EXOC4 H2BC17 NDUFAF2 ORC2 TXNDC9 WDR62 COQ10B KCNA10 POLR3G
RNF41 BEND4 ZNF91 PYY ZBED11 SLFN12L POSTN GRSF1 RBL1 FBXW7 CPNE1 ZNF292 OR13C8 SLC39A11 DCAF6 CKAP2 EPB41L5 THBS3 OR5AU1 CCL13 HYDIN MYO6 PIK3R1 PAQR6 THAP12
SPG11 TRIM59 AP3S1 VWA3B TBATA ISYNA1 TSACC SLC30A5 PPP3CA ALDOC MTERF3 DERL3 GRID1 POLG2 SLFN5 TMEM248 PRR14L KEAP1 TOMM70 KBTBD4 HSBP1 DNAJC19 SUCLA2 MAPRE1 OR10H5
GUCA2A UCHL5 TMEM70 MDC1 PPM1D SPMAP2L CFAP221 POLR2M ATP2B1 PDE12 PRKRIP1 COL8A1 HSD17B7 TMEM98 POTEH IGFBP6 FIGNL1 SPRN RB1CC1 ABHD3 CNOT4 TRIM72 DEFB115 NDUFV2 CEP85
PKIG GLDC GRAMD2B SAA4 NDUFA1 APOBEC4 DEPDC1 EMB AZGP1 BORCS8 VTN CFAP95 SLC20A2 GPATCH1 C2orf78 GKN2 UGT2A3 METTL15 CD2BP2 BIVM ZNF658 SLAMF1 PROKR1 CMTR2 TGIF1
LRRC37B XYLT1 SDHAF4 GPR83 MYL6 SLC7A1 DIS3L EFS WTIP ZNF529 MRPS9 VEPH1 RHBDL3 DNALI1 ITGAX DEPP1 SOCS5 CLPX PRCC FDCSP SUCLG2 ARMC10 PROS1 FMO1 IGSF23
DNAAF5 IPO4 PTP4A1 CMC1 MDM4 SMARCD1 KRTAP5-11 CCR7 CRYBA1 DEFB124 NUP42 F5 COX19 WDCP GPBP1 MINDY1 CWH43 TRMT1L MAGT1 ALDH7A1 ZNF257 RFPL1 NDUFA5 GFRAL CCDC34
RASGRP1 ENSA CTDSPL2 LCE3A NPFFR2 TRA2A ZFR JUNB OR2Z1 STRBP DDX17 IMMT IFT80 PSD4 WDR76 OR9Q2 UQCR10 ZNF98 NDUFB11 OR1K1 WDR5B ANKRD49 HUNK GTPBP8 ASB8

Set: 2313287
Stomach Adenocarcinoma cell line (Cancer Dependency Map)
Link: https://depmap.org/portal/cell_line/ACH-000948
